Organism: Danio rerio
Source: Alliance of Genome Resources disease annotations
Evidence codes: IEA electronic annotation

Associated genes (1):
- wdr35 (WD repeat domain 35): implicated via orthology, IEA based on WDR35 (Hsa), Wdr35 (Mmu)

Disease: short-rib thoracic dysplasia 7 with or without polydactyly
An asphyxiating thoracic dystrophy that has material basis in homozygous or compound heterozygous mutation in the WDR35 gene on chromosome 2p21.1.
Identifier: DOID:0110090
Synonyms: short rib-polydactyly syndrome 5; short rib-polydactyly syndrome type V; SRPS5; SRTD7
Parent terms: is a asphyxiating thoracic dystrophy; is a autosomal recessive disease; is a digenic disease
